Organism: Danio rerio
Source: Gene Ontology annotations
Aspect: biological process
Evidence codes: ISS sequence or structural similarity

Genes annotated directly: involved in, ISS (4):
setd7, smyd2a, setd6, smyd2b

GO term: peptidyl-lysine monomethylation
The methylation of peptidyl-lysine to form peptidyl-N6-methyl-L-lysine.
Identifier: GO:0018026
Parent terms: is a peptidyl-lysine methylation
